embryonic digestive tract development
Homo sapiens, Harmonizome dataset GO Biological Process Annotations 2025

The process whose specific outcome is the progression of the gut over time, from its formation to the mature structure during embryonic development. The gut is the region of the digestive tract extending from the beginning of the intestines to the anus. (Gene Ontology, GO_0048566)

Link: http://amigo.geneontology.org/amigo/term/GO:0048566
Set type: biological process
Association: gene-biological process associations from curated gene annotations
Measurement: association by literature curation

Genes (20):
- GLI3 (GLI family zinc finger 3)
- PKDCC (protein kinase domain containing, cytoplasmic)
- SOX11 (SRY-box transcription factor 11)
- RARB (retinoic acid receptor beta)
- TCF21 (transcription factor 21)
- CXCL8 (C-X-C motif chemokine ligand 8)
- FGFR2 (fibroblast growth factor receptor 2)
- RBPMS2 (RNA binding protein, mRNA processing factor 2)
- GLI2 (GLI family zinc finger 2)
- PDGFRA (platelet derived growth factor receptor alpha)
- ID2 (inhibitor of DNA binding 2)
- TGFB2 (transforming growth factor beta 2)
- RARRES2 (retinoic acid receptor responder 2)
- SIX2 (SIX homeobox 2)
- PCSK5 (proprotein convertase subtilisin/kexin type 5)
- TNF (tumor necrosis factor)
- FOXF1 (forkhead box F1)
- SALL1 (spalt like transcription factor 1)
- NIPBL (NIPBL cohesin loading factor)
- STRA6 (signaling receptor and transporter of retinol STRA6)
